# cellular response to fructose stimulus

Organism: Drosophila melanogaster
Source: Gene Ontology annotations
Aspect: biological process
Evidence codes: IMP mutant phenotype

Any process that results in a change in state or activity of a cell (in terms of movement, secretion, enzyme production, gene expression, etc.) as a result of a fructose stimulus.

Genes annotated directly (1):
- Gr43a (Gustatory receptor 43a): involved in, IMP PMID:23178127

Identifier: GO:0071332
Parent terms: is a response to fructose; is a cellular response to hexose stimulus
